OVCA 432
Homo sapiens, Harmonizome dataset Klijn et al., Nat. Biotechnol., 2015 Cell Line Gene Expression Profiles

Human epithelial ovarian cancer cell line. (BRENDA Tissue and Enzyme Source Ontology, BTO_0002565)

Set type: cell line
Association: gene-cell line associations by differential expression of gene across cell lines
Measurement: gene expression by RNA-seq

High expression (834):
TRMT61B SLC25A11 LRIG1 MAK16 HS6ST1 METTL25B AFAP1L2 MRPL3 UBE2Q1 PTGS1 TTI2 EIF2B4 CORT LIMK2 CXCL16 SHPK NCBP3 RCN2 RNF167 ACAD9 WDR43 TRUB1 GTF3C2 GTF3C2-AS1 CPT2
MRPL24 SPON1 PYGO2 AAMP PTGR3 POMK SLC4A1AP MRPL2 PMVK TSR1 KCTD1 THSD4 HAPLN3 FLAD1 HHEX PRCC MECOM FGF18 PPP1CB PSMD11 ADAR TRIM54 GPN1 RAI14 BCS1L
BRPF3 BRF2 LBH IGFBP2 ARHGAP29 HUS1 MED11 SENP3-EIF4A1 S100A13 BCAT1 LCMT2 FNTA PSMB6 SFXN2 DDX47 CMTM6 FASTKD2 FAM20A AMT CLUH SPDYA NDUFS1 ENTREP3 PYCR3 CDR2L
SPRY1 HDGF METTL16 SUPT7L PPM1G MRPL33 MED17 GAB2 PRKCI ATP5ME MRPL15 RUVBL1 VDAC3 CD47 ARL13B PDE6B DNA2 ZMYND15 CHRNE POLDIP2 UMPS SNORA50C ZNF503 LAPTM4B STARD7
STK36 RAB11FIP4 KCNN3 ASH1L CTNS COQ2 RIPK2 MTX1 BLTP2 BCAM SH3RF1 ECHS1 SNRPC CSE1L PSME4 MEIS1 RRP36 BAG4 ERFE SNX17 MYBBP1A ARMH3 GP1BA DNAJB12 CYB5D2
ISG20L2 NAA38 SPAG7 RAB11FIP2 SRR SLC39A8 MRPS16 MAIP1 NAA50 TIMMDC1 LRP6 SENP3 ADAM32 RNF170 DHCR24 EPB41L5 TRPV1 NUDT3 LOC728024 SGPL1 TMEM256 OTUD6B NHLRC2 CIAO1 CCDC121
SLC50A1 TLCD1 MFN1 GFM1 MRPL32 PPIL1 LSM1 DDHD2 LCLAT1 PUF60 GLO1 BICDL3P MSTO1 PAX8 RAB11FIP1 ALG10 MEA1 DBNL UROS RPS10-NUDT3 C17orf107 C6orf132 SPATA31H1 CBLB EIF4A1
ZWILCH AFDN TEFM CD2AP GPATCH4 U2SURP SGSM2 EXOC6 KIAA0753 TTC17 MRPL49 WDR73 TSPYL1 KRTCAP3 HASPIN C1orf122 MIR555 CEP295 DAP3 LOC100506282 ZNF76 NF1 HOMER2 KPNA1 RBKS
SLC26A2 ZPR1 ANKFY1 FAT2 TM2D2 RPN1 PELP1 ZNF252P HIKESHI NSD3 ATP6V1B1 MINDY4 NPR1 VIRMA NBEAL1 ZDHHC23 FDPS HDAC7 ASH2L OSBPL10 RAPGEF3 ECD TMEM177 NAXE IFT172
SCD5 PDGFC GSTO2 S100A1 MTCH1 ERLIN2 PPARGC1B KCTD12 MINK1 CDC25C TOX4 EIF4G1 RUSC1 DVL2 MED20 MRPS22 DBR1 HGSNAT POLL LOC100129361 MTG1 STOX1 EPS8L1 GHITM LIPT2
RNF144B ATPSCKMT PARS2 PLD2 MRPS28 GPX3 AGO2 MRPS17 SUPT6H TMED10P1 DPY30 MYNN FIGNL1 NDUFAF6 TP53 SNRNP200 UNC119B THOC5 SEMA3G NCAPH HECTD2 DPH6 MSTO2P XPR1 CYB5D1
ITGAE INMT-MINDY4 ASTE1 CANX MRPS18A HEXIM1 MAPK14 P2RX5-TAX1BP3 CDC5L MSH2 EXOC3-AS1 HPS6 RPL22L1 TAF11 TEAD3 MRPL47 SPAG5-AS1 SPRYD4 NMD3 ATPAF1 MRPL46 TMOD1 TYSND1 MLF2 AIF1L
LOC646021 ARHGEF17 BABAM2-AS1 BLTP3A CCDC183-AS1 FHDC1 YWHAZ RTL10 ATP5MK DCLRE1A IFT57 PPA1 C10orf95-AS1 NECTIN3 CEP70 SNX4 PREB ANXA7 DCAF13 DSCC1 KIFBP EEF1D TSEN2 NUP88 ZNF512B
GLDC ATRAID FTCDNL1 PRCP FYTTD1 C10orf95 ASPNAT NDUFC2-KCTD14 SF3B1 RPS6KB2 CEP55 ITGA9 USP46-DT DDIAS ALG6 ZBTB10 RUSC1-AS1 ZNF513 HLTF MDH1B MRPL14 PPFIBP1 MPDU1 SDF2 TNNC1
QTRT2 CXADR ABHD10 TTC13 CKS1B NEURL4 ANKS1A POLB MRPL37 SLC25A16 SMAD6 CMTR1 EMC6 ITGB8 PLIN5 ARFGEF1 RYK CYC1 PISD TAX1BP3 GON4L ZNF594 PAFAH1B1 MRPL11 ECT2
MBNL3 YY1AP1 PRH1-PRR4 TEF AARS2 CYB5R2 BYSL MOB1A FANCE GPAM NDC1 TSPAN12 CHCHD7 ADH5 ZBTB42 TSHZ1 SFXN5 RNF215 AIFM2 CCDC167 NEO1 NDUFC2 SNORD84 PPP2R5D TOMM6
CACHD1 PITPNB ZMPSTE24 CDC42EP4 NBN WDR5B POLR3B GDPD5 PICK1 IBA57 GPS2 YARS2 HSPA1L CRABP2 TTC4 TSPAN6 SFXN4 TFAM POGLUT1 DHX15 MFGE8 ERAL1 MALT1 GSTCD SNAPC5
DARS2 LOC100287837 MRPL40 ANKRD33B NARS2 RAP1GAP2 GTPBP8 DZIP3 VMA22 TXNRD3 CXXC5 MROH7-TTC4 POLR2H NR1D2 REST CMYA5 LAMA5 THEMIS2 PGS1 ANXA11 CAGE1 ZMYM1 ABCB9 MLF1 ZNF252P-AS1
CCT6A WRAP53 ZZEF1 RMP64 RNF25 SLC35B2 PORCN AMOTL2 DDX21 PRKDC SLC4A3 EIF4EBP2 ZHX1 COX17 RHPN2 TYW2 MNMIP1 PCTP MICU1 AMN1 PARL FASTKD3 RPE CHCHD10 CCT5
GINS4 PLPP5 DMAC1 TMT1B CHCHD1 CAPS PIK3R4 ASH1L-AS1 TRIM17 SEC24C FAM86JP ZNF142 UBR5 ADAM15 GSDMD RPS10 ARMC1 IDH1 AIRIM B4GALT7 FLJ41757 PLEKHA7 AASDH COA7 ATP2C1
RGS10 OCLN SPAG16 STON2 G3BP1 METAP1 RAP1GAP NMU UNC119 ARMC8 ZNF623 INCA1 SNORA25 LARGE2 FLJ23867 PLEKHG4B EFCAB13 PREPL ARHGAP39 GBA1 PEX5 KRTCAP2 USF3 TNK1 CSPG5
ILF2 MISO1 NOLC1 ACTL6A CTSB HID1 GNB1L USP5 SELENOW TLE1 PDCD11 BABAM2 UQCRB CCDC183 ETV4 KDM4A PRDX3 ARMCX6 NSUN2 NIT2 MCM2 NIF3L1 FARSB PTPN11 COL18A1
ARK2N HELLS TMEM129 MED12L CCDC24 SNORA40 BTBD9 ATP6V1C1 JAKMIP3 GMPS THAP7 E2F5 SPOCK2 RITA1 TMED9 POFUT3 TMEM65 RNF122 DNAJC9 ZNF707 RNF115 MTDH SLC35D1 LRRC40 MPI
NDST1 NEURL2 IVD POLR3A MRPL13 ZNF587B PLIN4 BOLA3 SENP2 PGM2L1 FPGT ABRAXAS2 ERGIC2 DDX56 PURB SRGAP3 NCOA2 HIPK3 MAGT1 OSBPL11 TAOK1 EIF2AK2 GEMIN5 BCAS2 TRIP13
ATR THEM6 ARMCX5-GPRASP2 BCCIP ZNF837 PRMT2IP ZFPL1 BIRC6 CAMK2G NDUFB9 C1QBP BLOC1S2 CCND3 ILRUN MRPL51 MST1 TMEM68 FZD5 ARID5B EIF4EBP1 AZIN1 SLC48A1 PRSS12 BRCA2 EMG1
CMTM7 SPAG1 PDZD2 NPM3 NDUFB5 CCDC127 NOP58 FUZ RETREG2 LMAN2L TMEM256-PLSCR3 PPIF ADCY5 MNS1 GTF3C3 LNPEP DMKN ZNF853 LIMS2 GPRC5B DENND5B CFAP206 LOC401068 RBM4 NSUN4
POLR1C TRIM16 LOC100287896 DEMA1 GPRASP2 SUZ12 EHF DNPEP HOOK3 RHBDD3 VMA12 TXN2 ATL2 SLC4A11 DDX50 GYG1 MRPL21 DIAPH1 UBE2D2 YTHDF3 GID8 HSPD1 RAD51AP1 FRS3 HIF1AN
AGO3 SELENOT ANKRD6 NSD1 TMEM254 DGCR6L CNNM3 SNORD2 CHUK SSPN SRPRB LRRC73 XPO5 GOLGA7 ZFAND1 STRN NDUFS6 DYRK1B TMEM254-AS1 KIF1C SYNE4 PLPBP UBE2V2 DRC10 FDX2
GFUS ARMH4 TATDN1 NCBP2AS2 ZNF511 TUBGCP2 PPIL2 USP35 BAIAP2 EIF2A RBM41 ATP6V1A NCOA4 ZNF16 TRMT2A STK16 EPHA10 METTL3 CCDC90B CCT4 FLNA PLB1 MAPK8IP1 RMDN1 IDH3B
LRCH3 MMGT1 INO80 GEMIN6 CABLES2 NKRF TST DNAJB2 CNNM3-DT MYL5 GPAA1 UTP6 BHLHE41 ECE2 CHAC2 PIMREG EPPK1 MCM4 KLHDC3 RAB34 GPRC5A DENR TMED4 NFKBID TMCC3
CNOT9 CIP2A PPCS PSMA2 SAYSD1 LEMD2 OPHN1 MIR937 GNL2 NDUFAF7 RANBP1 LOC220729 GRAMD2B ZNF446 MCU SYNE2 SNX18 MALINC1 NRBP1 AGGF1 CCS DNAL4 TTC28 NDUFV1 CCDC150
CGN PRPF38A GLB1L RBM14-RBM4 ATAD2 MTERF3 SUMO1 RIDA FLOT2 OTUD1 ROPN1L ZDHHC13 ACADM MIR1291 SUSD5 PKM RAD54B COMTD1 RPS27A YDJC CCDC6 ZNF649 CYP1B1 EMP1 GET4
MINDY2 MTX3 GFOD1 OXSM ZNF148 FAF2 LRP8 SNORA67 LSG1 NEMP2 OPLAH SPATA25 EBAG9 HOMER1 ENSA TRPS1 LANCL2 CLDN7 MED12 ARMCX5 DCUN1D1 OST4 VPS54 DCTD FAM53A
RPL4 SLC49A3 ZNHIT2 LCTL BRD9 RGL3 CEP170B KCTD11 CFAP43

Low expression (741):
STX10 UFM1 NPIPA2 NUP50 CA5B TPT1-AS1 DYNC2I1 H2AC15 DNAJC24 NPIPA3 LOC401127 TMEM131 MAX CUL1 RHEB CCZ1B TBC1D22A DENND1A LOC407835 POLR3GL THAP3 RBM33 LEAP2 ZNF282 ZNF746
COG6 MKLN1 ASIC3 FYRD1 ABCB8 CAB39L ZNF714 TMEM242 RNF5P1 NADK FBXO24 ZBED4 ZNF431 NAA16 LOC100507217 MTRF1 VPS37A TAF3 TTLL13 FNDC3A AKAP17A AGAP2 LOC100506321 ZNF398 BAZ1A
LOC643072 ZNF775 TMEM248 GNB1 PIM3 SUPT20H APOBEC3A MIR106B LOC440434 ANKRD34A INE2 IMMP1L FAM156A HOXA5 CORO7 LARP4B SLC38A5 UBE3C ZNF738 VPS53 ZRSR2 LDAH AGAP2-AS1 SAXO4 MINAR1
ZNF430 INTS9 COG3 LYPLAL1 ARF6 NUB1 PARK7 JPH4 CACNB4 ZNF212 DPM2 GPALPP1 DNAJB6 MOSPD2 SLC35B3 SLC25A34 APOBEC3B LINC00847 FTO-IT1 B3GNT9 CDK5 GTF2F2 MED4 ALG12 NOM1
GLOD4 NUDT4B LOC100506548 ZNF333 DNAJC11 PAXIP1-DT ABCF2 BRD1 ATXN10 PROSER1 ELMOD3 AKAP11 AP1S1 CTSK FBH1 ARHGAP9 TBC1D3 LMBR1 CHMP7 CCDC162P HOXB3 TMEM79 PANK4 CDK11A SMG6
APRG1 MADD KIN HOXA3 TMEM253 SLC31A2 EXOSC8 IL10RB-DT GTF2E2 HOXB7 WDR37 TRIM4 CNOT4 TAF6 ITM2B STARD3 ELF1 KCTD9 LYRM1 BIN3 COPA GTF2IRD2P1 LINC00526 KIAA0930 GTF2IRD1P1
PTP4A1 STAM2 FKBP7 H2BC15 CBLL1 LOC100506014 GLI1 ZNF786 WFDC21P LOC100506499 RBM17 METTL22 TTN-AS1 TANK IDNK UBB WBP4 CAMTA1 LINC01128 ATG12 ZNF777 DCAKD LOC100507520 SLC7A6OS SIRAL2
PMM1 PTP4A2 KMT2C RN7SL1 SPATA7 MIR4722 NCKAP1L TRIM35 RCBTB1 PAXIP1 LINC00294 TCAP PCM1 C11orf16 LEPROTL1 VPS4A EZH2 NEMF LOC100506302 PPP2R3C DPP7 SLC71A2 IFI27L1 LOC100507071 TMUB1
PFDN2 SLC25A44 LRCH1 FAM32A MTMR9 ZC3H13 LAMTOR4 GAD1 PAXIP1-AS2 BCAS3 RPL22 PPP2R2A FAM13A-AS1 SLC2A5 LOC100506473 PAX6 METTL2B PGM5P2 MAP1LC3B2 DDHD1 SPOCD1 SPATA6L CEP104 SELENOO MIR4292
TPT1 LAPTM5 CD274 EPS15L1 WRN KXD1 TBX6 LSMEM1 ZNF506 MAP1LC3B SBF1 SNORD89 CACNA1G RPL23AP82 RHCE NAMPT CBFB PPP2CB NUFIP1 BAZ2B ELP4 CGAS SNORD12C ARHGEF1 NOL9
RELA PDE4D PDE6G SNORD59B PNPLA6 SAMM50 GRIK1 GNRH1 H2AC13 CA5BP1 CDK11B LOC100506124 DORIP1 CCDC39 CRYZL1 NAA60 PRSS27 HOXA-AS3 HINT1 TMEM86B CCNK LPAR6 SLX1A HSPA2 ANKRD16
ERICH1 SLC9A5 LOC730098 CDKL3 NBAS LOC100506674 LOC100289561 PPP3CC TSLIG1 LOC728743 LINC01003 IER2 MARF1 DBIL5P DLEU2L UFC1 SRP14-DT MOB3A DNAJC15 RBBP6 MIR93 IDI2 FASTK PCNX4 KDM6A
PHF13 CLN8 CIMAP1B SIM2 RAB10 NCAPG2 ENO1 C3orf62 RHOBTB3 NRN1L DUSP19 SCARF1 MPC2 SNORD24 USF1 THSD1 EXOC4 MIR671 RPS6KA3 DEDD REPS1 RARA LOC286437 UBE2J2 KLHL28
TTN BAHCC1 EHMT1 SRRM5 ZNRD2-DT CUTALP SND1 INKA1 BNIP3L LDHC REPIN1 LOC493754 THAP2 WRAP73 MGST3 BUD31 RABGEF1 GRIN1 TSC1 GDI2 TRAPPC2 MITD1 TMEM44 WDFY2 BCLAF3
SYNE3 SKAP2 SLC25A37 LMF2 NDE1 SLC7A6 BACH1 PRDM1 ACTA2 HDAC10 LOC283588 PLCH2 ULBP2 NPHP4 RTN4 EPCIP-AS1 H2BC17 ICMT HTATSF1P2 ZNF726 SLC67A1 WFIKKN1 YWHAG SLC25A40 C16orf95
EIPR1 NBPF1 SLC67A1-AS DHRSX BPGM IRX5 ANKMY2 BFAR HADHA RFXAP ARID1B SLC9B2 LOC440028 DPYSL2 TRABD EDARADD COG5 ARMH1 SMYD4 FBXL13 STKLD1 DNASE1L2 PMS2CL STRIP2 REC8
LOC100507462 TMEM229B RABL6 RNF39 DOT1L GRK5 MYD88 ABHD6 NBR2 EID3 CLCN5 TP53TG1 PKD1L3 HOXB9 SERPINE3 RAB8B MUC12 CEL UBE2R2 MTMR9LP DNAJB9 GNA15 SOS2 STXBP5-AS1 HOXC6
RHEBL1 MRM3 ZDHHC5 LAT2 H2BC20P SDF4 TMEM60 LINC00667 RBPMS NTAN1 FBXW2 SRI MPZL1 AMZ2P1 CCR10 TGFB1 SETDB2 CRADD PROZ H4C5 LOC148413 COL17A1 UCP3 KLF6 ZNF799
CCDC25 SURF4 ESYT2 HPCAL1 SPAG9 MORF4L2-AS1 DOP1B KMT2E LOC100287497 ZMYND11 GEMIN8P4 MOSMO BAZ1B FTO MIR3605 ZCCHC4 ZNF428 PLEKHA8P1 PCDH12 MICAL1 GNRHR DEXI ST7-OT4 LOC100129924 ZSWIM4
ULBP1 LOC653739 DHRS7 C12orf76 SMAD5-AS1 MKLN1-AS PRRC1 EXOC2 MFAP4 ZNF862 VWA8 TFE3 MIR621 LOC100506023 GNB2 MC1R ANXA2R CHPF2 ZNF410 MAP3K7CL LOC654342 BANP C2orf92 TIMM22 ABCA15P
CCDC122 PPP2R5E ECT2L SMS STAMBPL1 VCPKMT SDHAF2 ABHD3 CYP27B1 LOC100130856 PPP1R7 SLC25A45 CDKL1 SNRNP35 CDR2 DOCK10 RNA28S5 SH3GLB1 LOC100506518 NHLRC3 TSSK4 ST7-AS1 EIF5B RBFOX3 AKIP1
APOBEC3D ERI1 ANKS1B DNAH1 ESD AK9 SLC35D4 HIC1 CITED2 CCT6A3P KIRREL3 KMT2E-AS1 HLA-J PET100 NUP50-DT ZNF767P SMARCE1 ZNF561-AS1 KIF13B CLSTN1 PATL1 PITPNA YJU2B ZFAND2A ACOT7
MEIS2 ZFYVE1 CENPBD1P ZNF101 PCOLCE-AS1 UNC50 WDSUB1 C2orf42 SEC63 TNPO3 VAC14 MTM1 LIPA SETD3 H6PD TMEM91 SREK1IP1 MKRN1 ANKRD19P PTBP3 TTC21B C9orf78 GOLGA6L5P HMGN4 ZBED1
PPP2R5B CNTNAP1 ZNF674-AS1 MSANTD2 OVCA2 DPH1 RBM48 CEND1 PHC2 MIR3198-2 KCNAB2 BRICD5 TMED6 DPAGT1 LOC100506990 ERV3-1 IRAK4 CMTM1 GABPA MIR4712 STAT5B BTBD18 MIR1244-2 AGPAT5 REV1
INSIG1 TECR PFKFB3 LOC100652999 RRN3P3 ARHGEF7 PSEN1 RBAKDN SEPSECS-DT RTN4RL2 KBTBD7 SEC61A2 TLK2 INTS11 ZNG1F DPH7 MIR590 RAB28 MON1B AP1M1 LSM8 C1orf174 LOC100133331 LOC100294033 KLHDC1
LYG1 DPF2 LIPE PPP1R9B PIGL TRMT10B HLA-F-AS1 ZFYVE28 FCER1G PPP4R3A ZKSCAN3 RN7SL2 ZC3H7B NPIPB5 SMIM11 GSS RPLP0P2 STYX CCDC7 LCAT NUDT18 ENOSF1 STX1B SELENOS PRORP
LINC01011 ANKIB1 BRI3 FBXO30 SNHG3 SRRM1 ATP6V1B2 DDX19B YWHAE LINC00265 RPL19P12 LACC1 ATF7 LOC100506379 LOC100293704 LOC100287015 OSTM1 CDPF1 PPP6R2 MYL12A SUGT1P3 ATG4B ZFP91 ELP3 NCAPH2
INTS10 CORO7-PAM16 CNPY4 MAP4K4 MED27 RBL1 PSMC3IP CLDN15 RGS5 NIM1K EXD3 VAPA CDK6 TUBG2 ARSK PPM1N ZSCAN16-AS1 NOMO1 CDK5RAP2 ARL4A ADAMTS4 MTMR7 ST7 CROT SMAD5
UBXN8 CNOT7 NAP1L4 CDADC1 EIF1AX ATP9B VAC14-AS1 KRT10 TNKS LOC100506458 H2AC11 FGF11 DBF4 STXBP5 DGKD TTC9C GLRX PRPF8 MEF2A ALG5 LOC145837 KIAA0586 ADAMTS6 MAPK1IP1L CLK3
ABR SLC19A1 MAPK12 ETV3L SLC9D1 TPK1 LRIF1 ASAH1 STIM1 CD79A MED19 WDR38 EIF1 RAB14 ARHGAP10 KBTBD6
